purine nucleoside phosphorylase deficiency
Homo sapiens, GenCC gene-disease validity submissions

Identifier: MONDO:0013171

Genes (1):
- PNP (purine nucleoside phosphorylase): definitive (autosomal recessive, ClinGen) PMID:1931007 PMID:3029074; strong (autosomal recessive, Labcorp Genetics (formerly Invitae)) PMID:9122228 PMID:22132981; supportive (autosomal recessive, Orphanet) PMID:11453975; strong (autosomal recessive, PanelApp Australia) PMID:1384322 PMID:3029074
